# pronephric nephron tubule epithelial cell differentiation

Organism: Danio rerio
Source: ZFIN single-gene phenotypes, by affected structure or process
Aspect: biological process

The process in which relatively unspecialized cells acquire specialized structural and/or functional features that characterize the cells of the pronephric nephron tubule as it progresses from its formation to the mature state.

Genes whose perturbation gives this phenotype (2):
- etv4 (ETS variant transcription factor 4): (process quality) WT + MO2-etv4 ZDB-PUB-160202-11
- etv5a (ETS variant transcription factor 5a): (process quality) WT + MO1-etv5a ZDB-PUB-160202-11; (process quality) WT + MO5-etv5a ZDB-PUB-160202-11

Identifier: GO:0035778
Parent terms: is a nephron tubule epithelial cell differentiation; part of pronephric nephron tubule development
